Organism: Drosophila melanogaster
Source: FlyBase phenotype annotations (phenotypic class, or the anatomical structure affected)

Genes whose perturbation gives this phenotype (4):
- disp (dispatched): disp<S037707> (decreased number, larval stage) PMID:34890558
- dnd (dead end): dnd<1> (absent, embryonic stage) PMID:35019140
- shot (short stop): shot<3> (absent, embryonic stage) PMID:35019140
- stac (staccato): stac<3B20> (decreased number, embryonic stage) PMID:35019140

Phenotype: extracellular vesicle
